Phenotype: Reduced tissue glycine cleavage enzyme activity
Species: Homo sapiens
Database: Human Phenotype Ontology gene annotations
Description: Concentration or activity of the glycine cleavage enzyme below the lower limit of normal. This enzyme can be measured in multiple tissues including leukocytes and cultured fibroblasts.
Identifier: HP:6000829
Parent terms: is a Abnormal tissue enzyme concentration or activity

Genes with this phenotype in their diseases (3):
- LIAS (lipoic acid synthetase): lipoic acid synthetase deficiency (OMIM:614462, 2/2)
- GLRX5 (glutaredoxin 5): spasticity-ataxia-gait anomalies syndrome (OMIM:616859, 2/2)
- BOLA3 (bolA family member 3): multiple mitochondrial dysfunctions syndrome 2 (OMIM:614299)
